Disease: Central Precocious Puberty
Species: Homo sapiens
Database: DisGeNET, all sources
UMLS: C0342543
Class: Disease or Syndrome

Score 0.3 or more (7):
- MKRN3 (makorin ring finger protein 3)
- KISS1R (KISS1 receptor)
- GNAS (GNAS complex locus)
- GNRH1 (gonadotropin releasing hormone 1)
- IGF1 (insulin like growth factor 1)
- LHB (luteinizing hormone subunit beta)
- PTGS2 (prostaglandin-endoperoxide synthase 2)

Score below 0.1, mostly text-mined (25):
KISS1, LEP, ESR1, DLK1, NR0B1, AMH, NPY, ADIPOQ, BGLAP, CYP19A1, CYP21A2, FSHB, FSHR, GABRA1, GH1, IGF2, IGFBP3, LEPR, LHCGR, NOTCH1, POU1F1, ZBTB7A, RETN, PROKR2, CREBRF
